Compound: PD227900
Species: Homo sapiens
Database: Probes & Drugs

Targets (15):
- ALDH1A1 (aldehyde dehydrogenase 1 family member A1): biochemical pActivity 4.65
- CASP1 (caspase 1): biochemical pActivity 4.8
- CASP7 (caspase 7): biochemical pActivity 4.8
- ERAP1 (endoplasmic reticulum aminopeptidase 1): biochemical pActivity 5.16
- GAA (alpha glucosidase): biochemical pActivity 4.45
- GLA (galactosidase alpha): biochemical pActivity 4.45
- HPGD (15-hydroxyprostaglandin dehydrogenase): biochemical pActivity 4.8
- HSD17B10 (hydroxysteroid 17-beta dehydrogenase 10): biochemical pActivity 5.35
- IMPA1 (inositol monophosphatase 1): biochemical pActivity 5.22
- KDM4E (lysine demethylase 4E): biochemical pActivity 6.1
- KMT2A (lysine methyltransferase 2A): biochemical pActivity 6.2
- LEF: biochemical pActivity 4.6
- M1AAP: biochemical pActivity 4.46
- MEN1 (menin 1): biochemical pActivity 6.2
- TGR: biochemical pActivity 4.3
